Nisoldipine Action Pathway
Homo sapiens, PathWhiz, Enrichment Map gene sets

Identifier: PW000396

Genes (47):
ABCC8 ABCC9 ADRB1 ALG10B ATP1A1 ATP1A2 ATP1A3 ATP1A4 ATP1B1 ATP1B2 ATP1B3 ATP1B4 ATP2A2 CACNA1C CACNA1G CACNA1H CACNA2D2 CACNB1 CHRM2 DLG1 FXYD2 HCN4 KCNA5 KCND3 KCNE1
KCNE2 KCNH2 KCNIP2 KCNJ11 KCNJ2 KCNJ3 KCNJ4 KCNJ5 KCNJ8 KCNK1 KCNQ1 PLN PRKACA PRKAR1A RYR2 SCN5A SLC8A1 SNTA1 SNTB1 SNTB2 TPM1 TPM2
